SKA complex
Mus musculus, Gene Ontology annotations

An outer kinetochore complex involved in the attachment of microtubule ends to the chromosomes during mitosis. In humans, it contains the subunits SKA1, SKA2 and SKA3.

Identifier: GO:0170027
Synonyms: SKA1 complex
Parent terms: is a protein-containing complex; part of outer kinetochore
Aspect: cellular component
Evidence codes: IEA electronic annotation; ISO sequence orthology

Genes annotated directly (3):
- Ska1 (spindle and kinetochore associated complex subunit 1): part of, IEA; ISO
- Ska2 (spindle and kinetochore associated complex subunit 2): part of, IEA; ISO
- Ska3 (spindle and kinetochore associated complex subunit 3): part of, IEA; ISO
